Organism: Homo sapiens
Source: Harmonizome dataset SynGO Synaptic Gene Annotations
Set type: biological term
Association: gene-biological terms associations from curated gene annotations
Measurement: association by literature curation

Genes (51):
RPL4, RPL22, RPL27A, RPL37, UBA52, RPL8, RPL5, RPL32, RPL36AL, RPL35, RPS28, RPL10, RPL15, RPL26, RPS11, RPL13A, RPL35A, RPS5, RPL11, RPL6, RPL36, RPL7, RPL28, RPS14, RPL37A,
RPLP0, RPL23, RPL18, RPL34, RPL10A, RPS27A, RPL12, RPL13, RPL7AP10, RPL27, RPL38, RPS27, RPL9, RPS15A, RPS13, RPS26, RPS16, RPL29, RPLP2, RPL17, MRPS12, RPL24, RPL14, RPS10, RPS24,
RPL23A

Gene set: translation at presynapse
